Organism: Homo sapiens
Source: ChEA3 tissue library, lung
Content: genes co-expressed with the factor in samples of this tissue

Co-expressed genes (300):
RP11-307A17.2, ZNF793, KIR3DX1, PDE6A, CYB5R5, CFAP92, ABRAXAS1, FAM221A, SPP2, EYS, ZKSCAN3, LINC02898, KCNB1, ZNF850, RP11-308D16.2, ALG11, ZNF506, C4orf36, DELEC1, RP5-1000K24.2, RPS6KA5, MGAT4C, XKR4, ZNF519, ZNF665,
CA5A, HTN3, AC008565.1, GRIN2B, AL023806.1, PCDHA4, UTS2B, FAM47E, HERC2P8, LDHAL6CP, NPAP1, ACBD7, GADL1, TBC1D32, LRRTM4, MED9, FOXL2NB, ACSM2A, ACOT11, RDH16, RP11-10O17.1, RGMA, HERC2P5, ZNF670-ZNF695, C15orf40,
ZNF713, C4BPB, HELB, RAD51D, AC156455.2, NANOG, RP11-153M7.3, MYLK3, SHC4, HTN1, IGFL4, ASB3, GSG1, GLIPR1L2, RP11-74M13.4, SLC35E3, INO80C, CCDC90B, HTRA4, SLC2A5, MCF2L2, PDE12, TTC7B, PATE4, RP11-192H23.4,
L2HGDH, ZNF383, KIF6, NIBAN3, TCF23, TMEM212, AC008072.1, CRYBB2P1, RP1-76C18.1, XKR9, ZNF527, TECRL, ASPA, UNC80, REDIC1, CCDC122, NXNL2, POTEC, SKINT1L, DPY19L2P2, OR4A14P, RP11-646I6.3, MYO15A, METTL21A, GYG2P1,
ZC3H11D, RP1L1, ZSCAN30, AP002962.1, EFCAB3, GALR1, PGM5P2, MTO1, TRIM73, LRTM3, CFAP69, CES3, ZNF788P, TOGARAM2, MTRFR, CCDC125, FOXD4L5, ACSM2B, EPPIN, ZNF200, TPH2, TMEM182, ANKLE1, CT476828.20, CDH8,
RP11-402K9.1, RP11-526A4.1, KLHL33, RP11-9J18.1, CYSLTR1, KIAA2012, ANKRD20A3P, CECR7, DUX4L26, CCDC169, ZNF471, ANKRD20A8P, CHP2, ZNF674, SULT1B1, PEX26, CFAP54, OPHN1, ZBTB8B, HAMP, USH2A, ORC4, WTIP, CT476828.21, CT476828.5,
ZNF556, A1BG, REXO1L1P, C12orf60, CYB5R4, LCLAT1, ZNF37BP, SLC38A9, CHST12, ZNF562, FAM228B, FAM153B, TRPM3, DYNAP, ZNF445, ADAMTSL3, CCDC30, CYP46A1, DUX4L19, KPNA5, SLCO1A2, ERVW-1, MROH7, ZNF169, PGBD2,
RP11-536C10.3, SLC22A25, SERPINA10, SCART1, BBS5, ZNF844, ANKRD30BP2, ATP6V0A2, SPATA6L, TSSC2, TCAF2, RPL3L, GNRHR2, DNM1P46, SRD5A1, PARP15, HINFP, HERC2P4, FTO, ADH4, EIF4E, PACRGL, PKD1L2, NPFFR1, HYKK,
TCEANC2, STK33, TMEM45A, FGF13, TBC1D8B, UNC13C, RGSL1, WDPCP, RP11-47I22.4, KIAA1328, FSIP2, AC008132.13, ATP10B, CCDC144A, GTF2IP13, SHISA9, BLOC1S6, TBC1D29P, ZNF780A, INTU, APOL4, FRRS1L, ATP9B, CLN5, SPINK9,
COL28A1, MIPOL1, GABPB2, RASEF, CACNB4, FAM241A, LRRC57, MYORG, ZNF891, ZNF493, MAB21L3, BCAS3, ZNF8, CYP3A5, RPAP2, CHRNA7, KATNAL2, ABCA9, ACSL6, GABRG3, AL136097.1, PPIP5K2, CTD-2554C21.2, TMC2, LRRC2,
UGT8, ZNF470, CYP27C1, ABCC9, OPRD1, CTC-281F24.3, CATSPERG, TEX9, ZNF667, CACNG8, DNAH8, USP17L11, FBXO15, STK3, EPS15P1, CAPS2, ZNF99, ABHD12B, TCP10L3, AKR1B15, AC009299.4, NEGR1, RP5-1063M23.3, C2CD3, FAM227A,
NEDD4, TTC34, TSLIG3C, GTF2IP7, TCTN1, AC073333.1, NME7, RGR, GOLGA8R, TBCK, OR7E94P, CEP43, SYCP1, EFCAB6, SPTLC3, DNM1P51, C8orf34, FRK, NOS1, FBXO24, HLA-L, SEPTIN14, TPTE2P2, ZDHHC15, ZNF480

Transcription factor: ZNF225 (zinc finger protein 225)
